ATOH1 (atonal bHLH transcription factor 1)
Homo sapiens, DoRothEA, low-confidence levels D and E

Confidence scale: A (highest, curated) to E (lowest, predicted from motifs or co-expression)

Confidence E, positive mode of regulation (1115):
AACS, AASDHPPT, ABCA1, ABCA5, ABCC1, ABCD2, ABCG8, ABHD12B, ABI1, ABI3BP, ACACA, ACAD11, ACAD8, ACOT11, ACSM1, ACTL9, ACTRT2, ACVRL1, ADAD1, ADAM2, ADAM30, ADAM32, ADAM33, ADAMTS13, ADAMTS19,
ADAMTSL1, ADGB, ADGRG1, ADGRG7, ADGRL3, ADPRHL1, ADTRP, AFM, AGPAT5, AGR3, AGXT2, AHCYL2, AHSG, AKR1C3, AKR1D1, ALDH1A2, ALLC, ALPI, ALS2CL, AMOTL2, AMY1B, ANG, ANK2, ANKAR, ANKHD1,
ANKRD13A, ANKRD17, ANKRD30A, ANKS1A, ANKS4B, AP2A2, AP2B1, AP3D1, APBB1, APCS, APOA4, APOA5, APOF, APRG1, AQP11, AQP2, AR, ARHGAP22, ARHGEF16, ARID4B, ARL14, ARMCX3, ASAH1, ASCL4, ASNSD1,
ATF7IP, ATG13, ATP1A1, ATP1B2, ATP2B3, ATP4B, ATP6V1B1, ATP6V1B2, ATXN3L, ATXN7L3, AWAT2, AXIN2, B3GALT5, BANF2, BARHL1, BARHL2, BBLN, BCL2L2, BCL7C, BCOR, BEST2, BFAR, BNIP3L, BNIP5, BOC,
BPIFA1, BPIFA3, BPIFB2, BRD4, BTBD8, BTNL8, C12orf56, C15orf62, C16orf78, C16orf82, C18orf54, C19orf47, C1orf105, C1orf115, C1orf94, C1QL2, C22orf39, C2CD2, C2orf80, C5orf47, C7orf33, C8A, C8B, C8orf34, CA11,
CA7, CABS1, CACHD1, CACNA1C, CACNG2, CADPS, CALD1, CAMK2N1, CAPN13, CAPZA3, CARHSP1, CARMIL1, CASR, CBLC, CBLIF, CBS, CBY2, CC2D1B, CCDC140, CCDC150, CCDC185, CCDC187, CCDC70, CCDC91, CCER1,
CCPG1, CCR5, CCR8, CD164L2, CD1C, CD1D, CD3G, CD5L, CD68, CD84, CDC14A, CDH12, CDSN, CDX1, CDX2, CDYL, CEACAM5, CEACAM7, CEBPD, CELA3B, CELF4, CENPH, CEP192, CEP85L, CEP95,
CERKL, CETN1, CFAP70, CFHR5, CGA, CGB3, CGB5, CGB7, CGB8, CHD9, CHEK1, CHGA, CHIA, CHRNA2, CHRNB4, CIBAR2, CIMIP1, CIMIP4, CLCA1, CLDN8, CLEC2A, CLINT1, CLK4, CLPS, CLPSL1,
CLPTM1, CLRN3, CMTM7, CNBD2, CNPY3, CNTN1, COA6, COL21A1, COL27A1, COL6A5, COQ5, CPB1, CPN1, CPN2, CR2, CRACD, CRCT1, CREB3L3, CRH, CRHR2, CRISP1, CRNN, CRTAM, CRY2, CSN1S1,
CSN3, CSRNP3, CST9L, CT62, CTAGE8, CTBP1, CTNNA2, CTSE, CTXN3, CUL1, CUL4B, CXorf51B, CYB561A3, CYLC1, CYLC2, CYP11B2, CYP24A1, CYP2B6, CYP2C18, CYP2D6, CYP2D7, CYP4F2, CYP4X1, CYTL1, DAB1,
DAZL, DDI1, DDI2, DDX20, DDX3Y, DDX4, DEFA5, DEFA6, DEFB119, DEFB123, DGAT2L6, DGKK, DHCR24, DHRS4L2, DHX15, DHX37, DHX38, DIAPH3, DIP2A, DLG4, DLX6, DMD, DMRT1, DMRTB1, DMRTC2,
DNAH2, DNAJB8, DNASE1, DPYSL2, DSG1, DSG3, DUOXA2, DUSP22, DYM, DYNC2I2, ECI2, EIF3B, EIF4G3, EIF5A, ELF2, ELMO2, EMB, EMSY, ENKD1, ENO3, ENTPD4, EPB41, EPHX4, EPS15, EPS8L1,
EPS8L3, ERGIC1, ERI3, ERN2, F9, FABP2, FABP6, FAHD2A, FAHD2B, FAM111A, FAM163B, FAM167B, FAM182B, FAM193B, FAM216B, FAM227B, FAM229B, FAM25A, FAM50A, FANCB, FANCD2, FAP, FASTKD4, FBF1, FBLN5,
FBXL19, FBXO16, FBXO4, FDCSP, FER1L6, FETUB, FEZF2, FGF13, FGFR3, FHL5, FKBP11, FLNA, FMN1, FMR1NB, FNDC5, FOXA2, FOXA3, FOXN4, FOXP2, FREY1, FRG2C, FRMPD2, FRYL, FSCB, FSHB,
FTHL17, FUT3, GABRG1, GABRR2, GARIN3, GARIN5B, GARIN6, GATM, GCG, GGT6, GGTLC1, GH2, GHRL, GIP, GJC1, GK2, GKN1, GKN2, GNAI2, GNB5, GNG13, GNG2, GOLGB1, GOT1, GPR15LG,
GPR161, GPR19, GPR33, GPR6, GPX5, GRAMD1A, GRB14, GRB7, GSTA2, GSTA3, GTF2F1, GTPBP3, GTSE1, GTSF1L, GUCA1C, GUCA2A, GUCA2B, GYS2, GZMK, H2AB2, HADHB, HAO1, HAS1, HCRT, HCST,
HDGFL1, HDHD2, HEPACAM2, HES2, HES6, HGD, HINFP, HIRA, HLA-DMB, HMGB4, HNF1B, HNF4A, HOMER3, HOXA13, HOXA9, HOXB13, HOXB3, HOXC11, HOXC13, HOXC9, HOXD13, HS3ST3A1, HS3ST6, HSP90AB1, HTR1D,
HTR2C, HTR5A, IDS, IFNA7, IFT122, IFT57, IGFL1, IGSF3, IKZF1, IKZF4, IL11RA, IL16, IL17F, IL18RAP, IL1A, IL31RA, IL36A, IL36G, IL37, IL6ST, ILDR1, INIP, INS, INSM1, IP6K2,
IQCF1, IQCF3, IQGAP2, IRAG1, IRF4, ISOC2, ISX, ITGAM, ITIH1, ITIH2, IVL, IYD, JAKMIP3, JMJD1C, KANK3, KAT14, KAT7, KCNC1, KCNC3, KCNH3, KCNH6, KCNT1, KDM2B, KDM7A, KEAP1,
KIAA0319, KIAA0319L, KIAA0513, KIAA0753, KIAA1755, KIDINS220, KIF17, KIF2B, KIFC1, KLHDC7A, KLHL2, KLHL28, KLK12, KLK3, KLK4, KLK6, KMT2E, KMT5C, KRT13, KRT20, KRT25, KRT32, KRT33A, KRT33B, KRT34,
KRT35, KRT38, KRT6A, KRT71, KRT72, KRT73, KRT74, KRT75, KRT82, KRT83, KRTAP1-1, KRTAP1-3, KRTAP1-5, KRTAP10-10, KRTAP10-2, KRTAP11-1, KRTAP12-2, KRTAP19-3, KRTAP22-2, KRTAP3-1, KRTAP3-2, KRTAP3-3, KRTAP4-12, KRTAP4-6, KRTAP4-7,
KRTAP4-8, KRTAP4-9, KRTAP5-6, KRTAP8-1, KRTAP9-3, KRTAP9-4, KRTDAP, LAIR1, LCA5L, LCE1A, LCE1B, LCE1D, LCE1E, LCE1F, LCE2A, LCE2B, LCE2C, LCE2D, LCE3D, LCE5A, LCE6A, LCP1, LEFTY2, LFNG, LGALS9,
LGALS9B, LGALS9C, LHFPL3, LHX3, LIAS, LIF, LIN54, LIPM, LMAN1L, LMO7, LPA, LPO, LRMDA, LRRC10, LRRC25, LRRC26, LRRC31, LRRC74A, LRRIQ3, LSR, LTF, LYPD4, LYPD8, MANSC1, MAP1A,
MAP2, MAP3K7CL, MAP4K5, MAPK14, MAPK8IP2, MAPKAPK3, MAPT, MARCHF11, MARS1, MAST2, MB, MBL2, MBNL2, MCEMP1, MCMDC2, MCTS1, MDGA2, MED13, MED15, MED24, MEFV, MEI1, MELK, MEOX1, MEP1A,
METTL24, MIB2, MICAL3, MICALL1, MICOS10, MICOS10-NBL1, MICOS13, MID1, MINAR2, MINDY3, MMD2, MNX1, MOGAT2, MON2, MOSMO, MOSPD2, MPDZ, MPPED2, MRLN, MRM2, MRM3, MROH2A, MROH9, MRPL11, MRPL19,
MS4A12, MS4A15, MS4A2, MS4A3, MS4A6E, MS4A8, MT4, MTUS1, MUC17, MUC2, MUC21, MUCL3, MUSTN1, MYH15, MYH7, MYH8, MYO18B, MYO7B, MYOD1, MYOM1, MYSM1, NAV2, NBAS, NCALD, NCOA4,
NCR3LG1, NDUFAF1, NDUFS1, NEBL, NEUROD1, NEUROD6, NFATC2IP, NFE2L2, NFKBIA, NHSL3, NIBAN3, NIN, NKX2-2, NKX2-3, NLGN1, NLRC4, NLRC5, NLRP4, NME2, NNAT, NOL7, NOMO1, NOMO2, NOMO3, NPC1L1,
NR0B1, NR0B2, NR1H4, NR5A1, NRK, NSUN6, NTF3, NTF4, NUDT1, NUFIP2, NUMB, NUP93, NXPE1, NXPE4, NXPH1, NXT1, OCM, ODAM, ODF1, OGG1, OPLAH, OPRL1, OR1J4, OR2H2, OR4S1,
OR56A5, OR5AC2, OR5J2, OR5M11, OR5V1, OR6Y1, OR7A10, OR8H1, ORC3, OSBPL5, OSBPL9, OTOP2, OTOP3, OTOS, OTX2, OVCH2, OVOL1, OVOL2, PACRG, PADI3, PAGE3, PALMD, PAX2, PCGF5, PCLO,
PCNX4, PCP2, PCSK2, PCSK6, PDCD1, PDCL2, PDE4D, PDE6B, PDHA2, PDILT, PDPN, PFAS, PFKFB1, PGK2, PGLYRP2, PGLYRP3, PGLYRP4, PHACTR3, PHLDB3, PIAS1, PIERCE2, PIEZO2, PIGQ, PKD1L3, PKLR,
PKP2, PLA1A, PLA2G3, PLB1, PLCL2, PLCZ1, PLEC, PLEKHB2, PLP1, PLS3, PLXNB1, PMCH, PNLIPRP1, POLN, POLR2F, POMP, POTEA, POTEB, POTEB2, POTED, POTEE, POTEG, POTEH, POTEI, POTEJ,
POTEM, POU3F4, PPARGC1B, PPM1J, PPP1R13L, PPP1R14D, PPP1R21, PPP1R2C, PPP2CB, PPT1, PQBP1, PRAME, PRCP, PRKACB, PRL, PRODH2, PRR14, PRR30, PRR9, PRSS2, PRSS50, PSG4, PSMD5, PTGES3L, PTGES3L-AARSD1,
PTH, PTK2B, PTMS, PTPN20, PTPRF, PTX4, PUF60, PXYLP1, PZP, RAB41, RADX, RAET1L, RALGAPA2, RANGAP1, RAPGEF4, RARA, RBBP5, RBBP6, RBBP8NL, RBM47, RBMXL2, REG1B, REG3A, REG3G, REG4,
RFPL2, RFPL4B, RFX7, RGPD5, RGPD6, RGS12, RGS21, RIC1, RIN1, RNASE4, RNF17, RNF207, RNF220, RNF223, RNLS, RPH3AL, RPL10L, RPL9, RPS4X, RPTN, RSPH6A, RTN1, RTTN, RUNDC1, RXRB,
RXRG, SAA2-SAA4, SAA4, SAAL1, SACK1C, SACK1E, SAMSN1, SAPCD2, SBK2, SCAPER, SCN11A, SCN2A, SCN4A, SELENOO, SEMG1, SEMG2, SEPTIN4, SERPINA11, SERPINA4, SERPINA6, SERPINA7, SERPINB11, SERPINB12, SERPINB13, SERPINB3,
SERPINB4, SERPINB7, SFI1, SGIP1, SHBG, SHC4, SHD, SHISA5, SHROOM2, SI, SIGLECL1, SIPA1, SIX6, SLC10A2, SLC13A2, SLC17A4, SLC17A6, SLC22A4, SLC22A6, SLC24A5, SLC25A17, SLC25A30, SLC25A42, SLC25A47, SLC26A10P,
SLC26A4, SLC26A7, SLC2A2, SLC30A10, SLC36A1, SLC39A5, SLC45A4, SLC47A2, SLC4A11, SLC4A8, SLC5A8, SLC6A13, SLC6A19, SLCO1B1, SLCO6A1, SMC3, SMCP, SMR3B, SNAP23, SNRNP27, SNTG1, SNX29, SOHLH1, SOWAHB, SPACA1,
SPACA3, SPACA4, SPACA7, SPART, SPATA16, SPATA3, SPATA31D1, SPEM1, SPEM2, SPG11, SPIN4, SPINK4, SPINT3, SPMAP2, SPMIP9, SPPL2C, SPRR1A, SPRR2A, SPRR2B, SPRR2D, SPRR2F, SPRR3, SPRR4, SPTY2D1, SPZ1,
SSH1, SSTR3, ST13, ST7, STAM, STAR, STARD9, STATH, STIM1, STK31, SULT1E1, SUMF2, SUN3, SYCN, SYNE2, SYNGR1, SYNGR4, SYNJ1, SYT15, SZT2, TADA2A, TAF7L, TAGAP, TAL2, TANGO6,
TARDBP, TBATA, TBC1D21, TBC1D3F, TBC1D3H, TBC1D3L, TBR1, TCAIM, TCEANC, TCF3, TCP11L1, TERF1, TEX264, TEX35, TEX55, TFF1, TFF2, THSD7B, THYN1, TIAL1, TIMM17B, TJP2, TLK1, TLL2, TLX1,
TM4SF20, TM4SF5, TMCO5A, TMEM132D, TMEM259, TMEM260, TMEM266, TMEM270, TMEM273, TMEM53, TMEM63A, TMEM72, TMIGD1, TMPRSS11A, TMPRSS11B, TMPRSS11F, TMPRSS2, TMPRSS5, TNC, TNFRSF13B, TNN, TNNI1, TNPO2, TOGARAM1, TOX2,
TP53BP1, TPCN1, TPD52L3, TPK1, TRAPPC6B, TRIM15, TRIM21, TRIM27, TRIM31, TRIM51, TRPC3, TRPM1, TRPM2, TSBP1, TSGA10, TSHR, TSHZ2, TTC21A, TTC6, TTLL5, TUBGCP2, TXNDC5, TZMP1, UBA5, UBAC2,
UBAP2L, UBE2Q2, UBXN11, UCN, UGT1A5, UGT1A7, UGT2A3, UGT2B10, UGT2B15, UGT2B17, UGT2B7, UGT3A1, UGT3A2, UMOD, UMODL1, UNC45B, UNC93A, UNCX, UPF2, USH1G, USP34, USP6, UTP15, VIL1, VPS37C,
VPS53, VRK2, VSNL1, VSTM2B, VWF, WASHC1, WDPCP, WFDC10B, WNT4, XPO7, YLPM1, ZBTB17, ZBTB20, ZDHHC15, ZDHHC7, ZFAND2A, ZFP2, ZFP36L1, ZG16, ZIC3, ZKSCAN7, ZNF106, ZNF189, ZNF225, ZNF260,
ZNF280C, ZNF395, ZNF426, ZNF445, ZNF547, ZNF563, ZNF749, ZNF750, ZNF763, ZNF827, ZNRF4, ZP1, ZPBP2, ZSWIM9, ZYX
